Organism: Macaca mulatta
Source: Gene Ontology annotations
Aspect: biological process
Evidence codes: IBA biological aspect of ancestor

Genes annotated directly (2):
- A0A1D5QBT1: involved in, IBA
- FDPS (farnesyl diphosphate synthase): involved in, IBA

GO term: trans, trans-farnesyl diphosphate biosynthetic process
The chemical reactions and pathways resulting in the formation of 2-trans,6-trans-farnesyl diphosphate from prenyl diphosphate.
Identifier: GO:0045337
Synonyms: farnesyl diphosphate anabolism; farnesyl diphosphate biosynthesis; farnesyl diphosphate formation; farnesyl diphosphate synthesis
Parent terms: is a phospholipid biosynthetic process; is a terpenoid biosynthetic process; is a farnesyl diphosphate metabolic process; is a dimethylallyl diphosphate metabolic process
